thymidylate synthase activity
Canis lupus familiaris, Gene Ontology annotations

Catalysis of the reaction: 5,10-methylenetetrahydrofolate + dUMP = 7,8-dihydrofolate + thymidylate.

Identifier: GO:0004799
Parent terms: is a 5,10-methylenetetrahydrofolate-dependent methyltransferase activity
Aspect: molecular function
Evidence codes: IEA electronic annotation

Genes annotated directly (1):
- TYMS (thymidylate synthetase): enables, IEA
